# DCXR

Organism: Homo sapiens
Source: miEAA, miRTarBase mature

microRNAs (20):
hsa-miR-1275, hsa-miR-6515-5p, hsa-miR-6842-5p, hsa-miR-1265, hsa-miR-6803-5p, hsa-miR-7110-5p, hsa-miR-744-5p, hsa-miR-6752-5p, hsa-miR-6797-5p, hsa-miR-4665-5p, hsa-miR-6835-5p, hsa-miR-7109-5p, hsa-miR-3177-3p, hsa-miR-1255a, hsa-miR-2392, hsa-miR-4443, hsa-miR-6751-5p, hsa-miR-3663-3p, hsa-miR-1255b-5p, hsa-miR-1249-5p
